# Aspirin Sensitivity

Organism: Homo sapiens
Source: Harmonizome dataset DisGeNET Gene-Phenotype Associations
Set type: phenotype
Association: gene-phenotype associations curated from genetic association studies
Measurement: genetic association by data aggregation from genome-wide association and other genetic association studies

Genes (10):
- KRAS (KRas proto-oncogene, GTPase)
- IL33 (interleukin 33)
- PTGS1 (prostaglandin-endoperoxide synthase 1)
- POU2F3 (POU class 2 homeobox 3)
- ITGA2 (integrin subunit alpha 2)
- LYST (lysosomal trafficking regulator)
- MMRN1 (multimerin 1)
- LTC4S (leukotriene C4 synthase)
- MT-CO1 (mitochondrially encoded cytochrome c oxidase I)
- PIK3CA (phosphatidylinositol-4,5-bisphosphate 3-kinase catalytic subunit alpha)

Link: https://www.disgenet.org/browser/0/1/0/C0741250
